Organism: Mus musculus
Source: miEAA, miRBase Seed family mature

microRNAs (1):
- mmu-miR-12201-5p

microRNA set: GGAAGGA
